Organism: Caenorhabditis elegans
Source: WormBase anatomy annotations

Genes expressed here (4):
- egl-18 (Putative transcription factor egl-18): WBPaper00004833
- elt-6 (Transcription factor elt-6): WBPaper00004833
- hcp-3 (Histone H3-like centromeric protein hcp-3): uncertain, WBPaper00005281
- hlh-4 (Helix-loop-helix protein 4): WBPaper00054218

Structure: ABalppppaav
embryonic cell
Identifier: WBbt:0006303
Parent terms: is a apoptotic cell; is a embryonic cell
